RPN1
Saccharomyces cerevisiae, Enrichr library PPI Hub Proteins

Set type: proteins that physically interact with the named protein or belong to its complex
Resource: http://amp.pharm.mssm.edu/X2K

Genes (166):
231403, ACC1, ACS2, ADRM1, AHA1, APE2, APJ1, APM1, ARF6, ATG12, BLM10, BUD32, C20ORF24, C20ORF94, CAF40, CCT3, CCT4, CCT5, CDC11, CDC28, COG4, CUT8, CWC23, DBP8, DED81,
DIN7, DINB, DJP1, DOS2, DPF1, DSS1, ECM10, ECM29, ERBB3, ERG25, ERV25, ESS1, FSF1, FTH1, GABARAPL1, GABARAPL2, GCD7, GDH1, GLT1, GND1, GPM1, GSTK1, GTR2, HCH1, HLJ1,
HMG1, HOM2, HRT1, HSM3, HSP26, HSP78, HSP82, IKBKE, IKBKG, ILV2, ILV3, IMP4, IXR1, JEM1, KAR2, KIAA0087, LAS17, LCB2, LYS12, MAE1, MDJ1, MEC1, MEK1, MFT1, MKK2,
MSH3, MYC, NAM9, NAS6, NIF3, NOG2, NOP13, NPA3, NPR1, PAC2, PAM1, PDPK1, PDR12, PDR15, PFD1, PHB2, PIM1, POR1, PRE3, PRE6, PRS3, PSA1, RAD23, RAD23A, RAD3,
RAD51, RBBP4, RBG1, RPL20A, RPL23A, RPN10, RPN11, RPN12, RPN13, RPN14, RPN2, RPN3, RPN5, RPN6, RPN7, RPN8, RPN9, RPS18A, RPT1, RPT2, RPT3, RPT4, RPT5, RPT6, RVB2,
RVS167, SAM1, SCJ1, SEM1, SIGIRR, SLC1, SLC2A4, SMI1, SPT15, SSA1, SSA2, SSB1, SSB2, SSC1, SSE1, SSK1, SSK22, SSQ1, SSZ1, SUI1, SWA2, SWD3, TCP1, TEF1, TIM50,
TRP2, TUB3, TUF1, UBP3, UBP6, UBQLN2, UBQLN4, UFD4, URA2, URA7, USP49, VPS13, WSB2, YDJ1, YHM2, YWHAB
